positive regulation of ossification
Xenopus tropicalis, Gene Ontology annotations

Any process that activates or increases the frequency, rate or extent of ossification, the formation of bone or of a bony substance or the conversion of fibrous tissue or of cartilage into bone or a bony substance.

Identifier: GO:0045778
Synonyms: positive regulation of bone biosynthesis; positive regulation of bone formation; up regulation of ossification; up-regulation of ossification; upregulation of ossification
Parent terms: is a regulation of ossification; is a positive regulation of multicellular organismal process
Regulates: positively regulates ossification
Child terms with annotated genes: positive regulation of bone mineralization (1)
Aspect: biological process
Evidence codes: IBA biological aspect of ancestor; IEA electronic annotation

Genes annotated directly (2):
- nell1 (neural EGFL like 1): acts upstream of or within, IEA | involved in, IBA
- bmpr2 (bone morphogenetic protein receptor type II): acts upstream of or within, IEA

Further genes annotated to more specific terms (1):
tmem119
